Organism: Homo sapiens
Source: Gene Ontology annotations
Aspect: biological process
Evidence codes: IBA biological aspect of ancestor; IDA direct assay; IEA electronic annotation; IMP mutant phenotype; ISS sequence or structural similarity

Genes annotated directly (6):
- AKT1 (AKT serine/threonine kinase 1): involved in, IMP PMID:8940145
- INPP5K (inositol polyphosphate-5-phosphatase K): involved in, ISS; IEA
- INSR (insulin receptor): involved in, IEA
- PPP1CA (protein phosphatase 1 catalytic subunit alpha): involved in, IEA
- PPP1R3B (protein phosphatase 1 regulatory subunit 3B): involved in, IBA; IEA
- PPP1R3F (protein phosphatase 1 regulatory subunit 3F): acts upstream of or within, IDA PMID:21668450 | involved in, IBA

Genes annotated directly: involved in, IBA (6):
- PPP1R3C (protein phosphatase 1 regulatory subunit 3C)
- PPP1R3D (protein phosphatase 1 regulatory subunit 3D)
- PPP1R3A (protein phosphatase 1 regulatory subunit 3A)
- PPP1R3G (protein phosphatase 1 regulatory subunit 3G)
- KHK (ketohexokinase)
- PPP1R3E (protein phosphatase 1 regulatory subunit 3E)

Further genes annotated to more specific terms (20):
- AKT2 (AKT serine/threonine kinase 2)
- DYRK2 (dual specificity tyrosine phosphorylation regulated kinase 2)
- ENPP1 (ectonucleotide pyrophosphatase/phosphodiesterase 1)
- EPM2AIP1 (EPM2A interacting protein 1)
- GCK (glucokinase)
- GRB10 (growth factor receptor bound protein 10)
- GSK3A
- GSK3B
- IGF1 (insulin like growth factor 1)
- IGF2 (insulin like growth factor 2)
- INS (insulin)
- IRS1 (insulin receptor substrate 1)
- IRS2 (insulin receptor substrate 2)
- MIR1271 (microRNA 1271)
- MIR15B (microRNA 15b)
- MIR195 (microRNA 195)
- PASK (PAS domain containing serine/threonine kinase)
- PTH (parathyroid hormone)
- SELENOS (selenoprotein S)
- SORBS1 (sorbin and SH3 domain containing 1)

GO term: regulation of glycogen biosynthetic process
Any process that modulates the frequency, rate or extent of the chemical reactions and pathways resulting in the formation of glycogen.
Identifier: GO:0005979
Synonyms: regulation of glycogen anabolism; regulation of glycogen biosynthesis; regulation of glycogen formation; regulation of glycogen synthesis
Parent terms: is a regulation of glucan biosynthetic process; is a regulation of glycogen metabolic process
Regulates: regulates glycogen biosynthetic process
Child terms with annotated genes: negative regulation of glycogen biosynthetic process (10); positive regulation of glycogen biosynthetic process (16)
